Organism: Mus musculus (genes given as human orthologs)
Source: Harmonizome dataset MPO Gene-Phenotype Associations
Set type: phenotype
Association: gene-phenotype associations from phenotyping studies of knockout mice
Measurement: association by various assays depending on phenotype

Genes (310):
VEGFA DRC1 KRIT1 EYA1 NODAL CACNA1H SMAD5 KIF7 HOXA2 EDN1 GJA5 LMNA SMAD6 MAPK7 JMJD6 MYC HECTD1 FBLN1 SLC6A4 PITX1 HPS5 PHOX2B HLA-DQB1 NRP1 MPO
HBEGF PLEKHG5 AHR FGF19 DNAH11 NTF3 CDH5 GHR ACADM FGF8 GATA4 FOXM1 SMAD2 ETV2 DYNC2H1 JUN PEPD SLC2A10 ODAD2 PSEN1 PITX2 HPS4 DNAI1 TTN AP2B1
GBX2 RORA IL15 MEF2C RERE OLR1 KLK3 ADM HOXA3 HEXIM1 HOXA13 ELP1 GALNT3 FAS VEGFB P2RX4 EFNB2 TBC1D32 EGLN3 WNK1 FBN1 GPR180 CXCR4 PTGIS MMP9
PKD1 LCAT TIMP1 ECE1 MIB1 MYOCD GLA FOXO1 ABRA PDPN FOXC2 OTULIN PNPLA6 ENG FUZ TGFBR2 ABCC6 DDAH1 MKS1 INVS CAV1 KLF5 BMP5 RGS5 CHRD
SIX1 VAV3 NOX1 SHH FBLN5 SOX4 CCM2 HIF1A EMILIN1 NGFR KL VAV2 REN ZFPM2 PTGER4 EFEMP2 COL1A1 EDNRA ALDH1A2 SGCD PTK7 CAVIN2 FLNB RBPJ TGFB2
SCARB1 RARB TMSB4X NPRL3 FOXH1 MRTFB DLX1 HRAS MED24 FN1 DLL4 TBX1 NOS3 IDUA NKX2-5 SDHD FOXC1 GPC3 LEMD3 SHC1 STK11 PHC1 MGP ATF2 PRDM1
RIPPLY3 PON1 ATP7A TMEM100 RXRA TAL1 RRAS POLDIP2 RASIP1 HSPG2 ELN TLR4 GJA1 CRK DNM2 PXN ENPP1 PAM CCDC39 TDG MOSPD3 MYCN IFT27 PAX3 PAXIP1
ZIC3 DNAAF4 PAX8 PRRX1 ABCC9 AGT FGFR2 TK1 CRKL DES TGFBR1 SCX ADAM19 IFT88 FGF10 CPLANE1 CSF2 VEZF1 SPP1 HOXA1 BAZ1B CXCL12 IFT140 PLA2G15 NPHS2
KDR TAB1 EPAS1 RRM2B PIK3CA SMARCA4 DNAH5 TNFSF4 HMOX1 SEC24B MUS81 VIP VANGL2 CXADR LRP2 HEY2 ACTA2 ACVRL1 PLVAP F2R SEMA3C LTBP1 KAT6A CFC1 ADORA2A
AGTR1 HIF3A WASF2 MEGF8 LMO2 FOXJ1 TMBIM1 IL1RN ANKH DLX5 KLF2 MAP3K7 COL5A1 HDAC7 TMEM67 DNAAF3 NOTCH1 LPIN1 TIMP3 HPS1 TFAP2A TBX6 HAND2 APOE TBX4
FLT1 ISL1 KLF15 ZMIZ1 PTK2 TLL1 PRKCD FLT4 PTPRJ RAMP2 LOX CITED2 DLL1 RYR1 ACE BMPR2 PATZ1 WT1 TBXT SUFU S1PR1 ZFP36L1 ATMIN TNFRSF11B SMAD7
LEP HOXD3 PON2 CCN1 DLX2 CSF1 TBX2 ATP2A2 BMP4 POGLUT1 KAT7 CYBB CHD7 NOS2 GATA5 CDO1 MGRN1 PDGFB KLF3 LEFTY1 PLXND1 FLNA RDH10 NOTCH3 ITGA5
COL3A1 NDST1 GPER1 PLOD1 FAM20A LDLR BRAF NPR1 PCSK5 RGS2

Gene list: abnormal artery morphology
any structural anomaly of the blood vessels that carry blood away from the heart (Mammalian Phenotype Ontology, MP_0002191)
Link: http://www.informatics.jax.org/searches/Phat.cgi?id=MP:0002191
